Organism: Mus musculus
Source: miEAA, Cellular miRNAome Highly expressed mature

microRNAs (13):
mmu-miR-103-3p, mmu-miR-140-3p, mmu-miR-142a-5p, mmu-miR-150-5p, mmu-miR-155-5p, mmu-miR-16-5p, mmu-miR-191-5p, mmu-miR-19b-3p, mmu-miR-21a-5p, mmu-miR-29a-3p, mmu-miR-29b-3p, mmu-miR-29c-3p, mmu-miR-342-3p

microRNA set: Highly expressed in B lymphocyte
